Endothelial cell, White adipose tissue
Homo sapiens, CellMarker 2.0

Cell Ontology: CL:0000115
Papers: Apelin, a novel adipocytokine, in relation to endothelial function and inflammation in kidney allograft recipients. Transplantation proceedings 2008 (PMID 19100414) | Endothelial Cell Surface Expressed Chemotaxis and Apoptosis Regulator (ECSCR) Regulates Lipolysis in White Adipocytes via the PTEN/AKT Signaling Pathway. PloS one 2015 (PMID 26692198)
Tissue: White adipose tissue
Condition: normal

Marker genes (5):
- ECSCR (endothelial cell surface expressed chemotaxis and apoptosis regulator): experiment (PMID 26692198)
- ICAM: experiment (PMID 19100414)
- MCAM (melanoma cell adhesion molecule): reported as CD146; experiment (PMID 19100414)
- Thrombomodulin: experiment (PMID 19100414)
- VWF (von Willebrand factor): experiment (PMID 19100414)
